# Atrial septal defect, ostium secundum type

Organism: Homo sapiens
Source: Orphanet rare diseases and associated genes

Associated genes (8):
- ACTC1 (actin alpha cardiac muscle 1): disease-causing germline mutation(s), PMID:17947298
- CITED2 (Cbp/p300 interacting transactivator with ED-rich tail 2): disease-causing germline mutation(s), PMID:16287139
- GATA4 (GATA binding protein 4): disease-causing germline mutation(s), PMID:12845333 PMID:15810002 PMID:20347099
- GATA6 (GATA binding protein 6): disease-causing germline mutation(s), PMID:20631719
- MYH6 (myosin heavy chain 6): disease-causing germline mutation(s), PMID:15735645
- NKX2-5 (NK2 homeobox 5): disease-causing germline mutation(s), PMID:21285290 PMID:15810002
- TBX20 (T-box transcription factor 20): disease-causing germline mutation(s) (loss of function), PMID:19762328 | disease-causing germline mutation(s) (gain of function), PMID:19762328
- TLL1 (tolloid like 1): disease-causing germline mutation(s), PMID:18830233

Identifier: ORPHA:99103
Parent terms: is a Interatrial communication
